GO term: cytidine deaminase activity
Species: Schizosaccharomyces pombe
Database: Gene Ontology annotations
Description: Catalysis of the reaction: cytidine + H+ + H2O = uridine + NH4 and deoxycytidine + H+ + H2O = deoxyuridine + NH4+.
Identifier: GO:0004126
Synonyms: (deoxy)cytidine deaminase activity
Parent terms: is a hydrolase activity, acting on carbon-nitrogen (but not peptide) bonds, in cyclic amidines; is a deaminase activity
Aspect: molecular function
Evidence codes: IBA biological aspect of ancestor; IEA electronic annotation

Genes annotated directly (1):
- cdd1 (cytidine deaminase Ccd1): enables, IEA; IBA
